enlarged esophagus
Mus musculus, Mouse Genome Informatics, Mammalian Phenotype annotations of single-gene genotypes

increased size of the part of the digestive canal through which food passes from the pharynx to the stomach

Identifier: MP:0004545
Synonyms: enlarged oesophagus; increased esophagus size; increased oesophagus size
Parent terms: is a abnormal esophagus morphology; is a organomegaly
Child terms with annotated genes: esophagus hyperplasia (4)

Genes whose perturbation gives this phenotype (7):
- Nos1 (nitric oxide synthase 1, neuronal): Nos1<tm1Plh>/Nos1<tm1Plh> PMID:10982771
- Adam17 (a disintegrin and metallopeptidase domain 17): Adam17<woe>/Adam17<woe> PMID:16332269
- Sulf2 (sulfatase 2): Sulf2<tm1.1Cpe>/Sulf2<tm1.1Cpe> PMID:17720696
- Abl1 (Abl proto-oncogene 1, non-receptor tyrosine kinase): Abl1<tm1Mlg>/Abl1<tm1Mlg> PMID:2065352
- Dhrs7b (dehydrogenase/reductase 7B): Dhrs7b<Gt(OST255410)Lex>/Dhrs7b<Gt(OST255410)Lex>
- Jam3 (junction adhesion molecule 3): Jam3<tm1Rha>/Jam3<tm1Rha> PMID:17455169; Jam3<tm1Lex>/Jam3<tm1Lex> PMID:19109565
- Fzd4 (frizzled class receptor 4): Fzd4<tm1Nat>/Fzd4<tm1Nat> PMID:11425903

Further genes annotated to more specific terms (4):
- Chuk (conserved helix-loop-helix ubiquitous kinase)
- Ip6k2 (inositol hexaphosphate kinase 2)
- Pdgfra (platelet derived growth factor receptor, alpha polypeptide)
- Sqstm1 (sequestosome 1)
